Set: MP_ABNORMAL_MILK_EJECTION
Species: Mus musculus
Database: MSigDB 2026.2.Mm, Mammalian Phenotype Ontology
Description: anomaly of the milk ejection reflex in response to suckling during lactation
Exact source: MP:0003838

Members (9):
- Foxb1 (forkhead box B1)
- Gja1 (gap junction protein, alpha 1)
- Inhbb (inhibin beta-B)
- Kalrn (kalirin, RhoGEF kinase)
- Mrtfa (myocardin related transcription factor A)
- Oxt (oxytocin)
- Oxtr (oxytocin receptor)
- Ptprf (protein tyrosine phosphatase receptor type F)
- Rb1 (RB transcriptional corepressor 1)
